Organism: Homo sapiens
Source: Enrichr library ARCHS4 TFs Coexp
Set type: genes whose expression correlates most with the named gene across public RNA-seq samples
Resource: http://amp.pharm.mssm.edu/archs4

Genes (299):
AC007016.3, AC016700.4, ACAT2, ACTMAP, ACTR1B, ADAT2, ADD2, ADNP, AKT3, ALKBH1, AMPH, API5P2, APOOP5, ARL10, ASPRV1, ATAT1, ATR, AVIL, BCDIN3D, BFAR, BIRC6, BRD3, BTBD6P1, BTBD8, C2orf66,
C3orf18, C8orf76, C9orf50, CATSPER2P1, CBX1P3, CHURC1-FNTB, CIAO3, CLLU1, CLYBL, COQ10B, COQ10BP2, CPT1C, CRADD, CRHR2, CTD-2046J7.1, CTD-2235C13.1, CTD-2298J14.1, CTD-2349B8.1, CTD-3105H18.4, CYB5R5, CYP20A1, DCLRE1CP1, DGKG, DIP2C, DRD5,
DRD5P2, DUSP4, DUSP6, EFR3B, EIF2S2, EIF4G2, ELAVL1, ELF1, ELMO2P1, EML5, ERAL1, ERC1, ERCC6L2, ERCC8, ETV4, FAABTP, FAM110B, FAM151B, FASTKD3, FBXW2, FHIP1B, FICD, FNBP1L, FNTB, FXYD5,
GAPDHP1, GAPDHP15, GAPDHP2, GAPDHP21, GAPDHP24, GAPDHP27, GAPDHP28, GAPDHP33, GAPDHP36, GAPDHP38, GAPDHP39, GAPDHP40, GAPDHP41, GAPDHP42, GAPDHP44, GAPDHP45, GAPDHP46, GAPDHP52, GAPDHP60, GAPDHP61, GAPDHP62, GAPDHP63, GAPDHP64, GAPDHP65, GAPDHP66,
GAPDHP67, GAPDHP68, GAPDHP69, GAPDHP70, GAPDHP71, GAPDHP72, GAPDHP73, GAPDHP75, GNG2, GORASP1, GPAT4, GPKOW, GPN2, GRAMD4P2, GRPEL2, HADHA, HEMK1, HOXC12, HSPE1P27, INSL6, IP6K2, KANK1, KANSL2, KB-1247B1.1, KCNJ14,
KCNQ3, KHDRBS2, KICS2, KPTN, KRT8P3, LGALS3, LIMCH1, LRPAP1, LRRC53, LRRC57, LYSMD4, LZTS1, MAEA, MAP2K3, METTL8, MLLT11, MORF4L1P5, MPDZ, MRM1, MRPL19, MRPS27, MTCO3P11, MTHFD2L, NAIF1, NKAP,
NLGN1, NSMCE2, NUDT11, NUDT13, OR6M1, ORMDL1, OTUD6B, PABPC1P11, PANK3, PANX1, PCID2, PEX12, PGAM1P10, PGGT1B, PHLDA1, PIGL, PIH1D1, PLCL2, PLEKHB2, PLEKHG1, PMS2CL, PNO1, PNPLA5, POFUT3, POLR2C,
PORCN, PPCDC, PPP1R21, PPP2R5E, PROS1, PROS2P, PSMB1, PSMB4, PSMC6, PSMD11, PSPHP1, PTCHD1, QTGAL, RAB7A, RBM14-RBM4, RBM4, RBM4B, RCC2P6, RNF26, RO60, RP11-1259L22.2, RP11-138C24.2, RP11-159J3.1, RP11-208G20.2, RP11-210N13.1,
RP11-293I14.2, RP11-347H15.2, RP11-347J14.4, RP11-378G13.2, RP11-381E24.4, RP11-417L14.1, RP11-44N17.1, RP11-50D9.4, RP11-526D8.11, RP11-530N7.2, RP11-545J16.1, RP11-616K22.1, RP11-635N19.2, RP11-640N20.8, RP11-74C1.2, RP11-767L7.1, RP11-76E16.2, RP11-777B9.4, RP11-798G7.4, RP11-83M16.4, RP11-995C19.2, RP3-407E4.4, RP3-419C19.3, RP4-654H19.2, RP5-1052I5.2,
RPL30P2, RPL7P37, RPS6P2, S100A6, SCN8A, SEMA4F, SENP8, SERPINB1, SLC25A51, SLC35E3, SLC35E4, SLC67A2, SLCO4A1, SMAD9, SMIM21, SNX19P2, SNX27, SOX11, SPINK13, SPMAP2L, SPRY2, SRFBP1, STN1, STRC, STX17,
STX6, STX8P1, SUV39H1, TADA1, TAS2R19, TAS2R63P, TAS2R64P, TBC1D19, TBC1D20, TBC1D3P5, THAP6, TIMM9P2, TIPE2, TMED10, TMED10P1, TMED10P2, TMEM161B, TMEM161BP1, TMEM239, TMEM41A, TRIB2, TRIM39, TRMU, TTC23, TUBA1A,
UBE2F-SCLY, UBE2K, UBR1, UNC5A, USP11, USP9YP14, VN1R85P, VTI1A, WDR47, WIZ, YARS2, YIPF3, ZFP37, ZFP62, ZHX1-C8orf76, ZIK1, ZNF121, ZNF346, ZNF383, ZNF620, ZNF71, ZNF839P1, ZSCAN21, ZSCAN22

Gene list: ZNF491 human tf ARCHS4 coexpression
